Organism: Homo sapiens
Source: Harmonizome dataset Pathway Commons Protein-Protein Interactions
Set type: interacting protein
Association: protein-protein associations from low-throughput or high-throughput protein-protein interaction data
Measurement: association by data aggregation

Genes (400):
TMSB4Y, TUBB4B, SUPT5H, FBP1, DDX19B, OCM2, SH3GL3, STUB1, MT1X, ARHGDIA, APEX1, PAFAH1B3, RIC8A, CAPNS1, RTN4, ENO2, ZBTB16, SRSF5, PPP2CA, RABEPK, TNKS, NUDCD2, TPI1, SPRR4, FOXJ3,
EIF4B, SMARCC2, DYNC1I1, MCM7, ARHGEF18, AMPD2, DDB1, PTMA, VCY, GIT1, USP9X, PKM, MCM2, SERTAD1, CCDC28A, SYNE2, WARS1, RAD50, HSP90B1, BRAF, DBNL, CYFIP1, ARPP21, SMAD2, NUMA1,
CSNK2A2, RBM15B, ATN1, RPL39L, SKP1, MAPK12, RPL22, CALU, TBC1D22B, BIN2, H1-1, MTOR, PRDX4, BMP2K, FEN1, PEPD, KANSL2, INTS3, MACROD2, SRSF9, CRYBB1, RASGEF1C, CNOT8, HSPA6, MAPRE1,
DPYSL3, TERF2, RPS8, OTUD6B, AMMECR1L, BTRC, KDM1A, ACY1, SBDS, YY1, TBX1, HOXA3, SPACA9, DMD, TNPO2, PNMT, HSPA4, CDK9, EPB41L4A, RAD21, RPS16, ANXA8, ACOT7, PSMB5, SART3,
ANAPC15, FANCD2, ZFP36L1, ALDOA, CLK3, NBN, HYCC2, PFKP, PGD, PRMT1, C12orf43, GRPEL1, HMGN3, MAPKAPK5, DCLRE1B, SP100, IPO5, PIN4, CFL1, SRSF6, BAIAP2L1, FES, AMPH, TOMM34, LYAR,
TRIM16, GLIPR2, MAP4, BCL7B, NEFL, RPS7, TBC1D10A, TRIP10, TDRD6, NOC2L, TCIRG1, ANXA2, PRDX6, TOX4, DOCK2, RPL30, STAG1, GANAB, TMEM252, ASS1, BCR, PRDX1, EPHX2, SUPT16H, RPAP3,
SH3BP1, PDAP1, ELOF1, CRYM, AFAP1L2, CHD8, DENND6B, SOAT1, PFN2, PRKCB, CKB, KDM4D, ACLY, AKR1A1, GSS, ATM, ACD, SHFL, ACAT2, CORO1B, JSRP1, EVL, RNF2, C1orf35, RPL23A,
U2AF1, TTLL7, PSMD4, CLIP4, YWHAG, HSP90AB1, PLOD1, TRMT1, ORC2, DNAJB1, CDK13, PGM1, FOS, AKT1, NR4A1, FBXO21, NOL12, PSMA7, KPNB1, STN1, SALL1, S100A8, HRAS, RING1, EPB41L1,
KLF3, LDHB, CEP85, ANXA5, DUX3, PPM1G, PACSIN2, CCNG1, CASP7, POT1, SLAIN2, PSMA2, TBL1X, FBXO4, TRPC5, GNL3L, MAP2, TBPL1, RYR2, EEF1D, TUBB2A, STRN, SRM, HEXIM2, KPNA2,
CDK1, HCLS1, NOL7, XRCC5, DST, SMAD9, CSNK2A1, VRK1, RBMY1A1, SNCG, DLG5, WDR4, GARIN6, PCLO, CDC6, FKBP8, CALD1, PGM2, OGFR, PLOD2, TINAG, TALDO1, PAK4, RNF40, DCX,
LRSAM1, BLM, TERT, SRP19, RNF10, PTPN5, THG1L, PCP4, BAG3, C8orf33, PPP2CB, GAPDH, PPARG, ZNF281, ZNF239, GTF2A2, UTRN, GAMT, NXNL1, DDX55, CCDC9, ABL1, PLK1, MAPKAPK3, SPC24,
HMGB2, RLIM, HMOX1, PAGE2, IFRD2, SH3GL2, DNPH1, TBCD, MSN, MDH1, PCMT1, EBAG9, DDX23, TUBB3, HSPH1, PRKDC, TINF2, TAF2, DEXI, GNL3, BRCA1, IDH3A, TMA7, NME2, TRIM44,
MAP7, MCCC2, RSBN1L, HEXIM1, UTP14A, U2AF2, TMSB10, WDR5, FGF12, PA2G4, CPNE3, CYREN, PRMT5, PRR15, RPS2, ZC3H18, DDX21, RALGAPA1, LDHA, UBD, DDX24, HNMT, RAD54L, NCBP3, TRIOBP,
AHCY, SULT1C2, WFS1, RECQL4, SPTAN1, NOL3, EIF1AY, BABAM1, DPP3, CSNK2B, ZHX1, SAP30BP, CTTN, KCTD15, MYH9, ZC3HAV1L, PRPS1L1, NOPCHAP1, IRS4, MSL3, NOP16, KLHDC4, EHHADH, HMGN4, TKT,
RPL19, RBM33, KIFBP, SMC3, IPPK, TNKS2, GNMT, SEC16A, AURKA, ASXL1, CDC37, SPANXN4, MVK, RTN3, S100A7, NUDT14, PGLS, RPL29, SET, PAICS, KEAP1, CENPF, PABPC4, SIRPD, UBE2S,
CCNB3, GCC1, DDX39A, RAD51AP1, PPP2R3B, HGD, DBN1, SYK, DNAJC8, NEXMIF, CCNT1, POLB, ZNF790, NAP1L1, PINX1, SARS1, NME1, RPS28, UBC, DRAP1, AK1, LASP1, TERF2IP, LARP7, ACTN1

Gene set: TERF1
telomeric repeat binding factor (NIMA-interacting) 1. This gene encodes a telomere specific protein which is a component of the telomere nucleoprotein complex. This protein is present at telomeres throughout the cell cycle and functions as an inhibitor of telomerase, acting in cis to limit the elongation of individual chromosome ends. The protein structure contains a C-terminal Myb motif, a dimerization domain near its N-terminus and an acidic N-terminus. Two transcripts of this gene are alternatively spliced products. [provided by RefSeq, Jul 2008] (NCBI Entrez Gene Database, 7013)
Link: http://www.ncbi.nlm.nih.gov/gene/7013
